Organism: Gallus gallus
Source: Gene Ontology annotations
Aspect: biological process
Evidence codes: IBA biological aspect of ancestor; IEA electronic annotation

Genes annotated directly (3):
- NFKBIZ (NFKB inhibitor zeta): involved in, IEA
- GSTCD (glutathione S-transferase C-terminal domain containing): involved in, IBA; IEA
- THBS1 (thrombospondin 1): involved in, IEA

GO term: chronic inflammatory response
Inflammation of prolonged duration (weeks or months) in which active inflammation, tissue destruction, and attempts at repair are proceeding simultaneously. Although it may follow acute inflammation, chronic inflammation frequently begins insidiously, as a low-grade, smoldering, often asymptomatic response.
Identifier: GO:0002544
Parent terms: is a inflammatory response
